Organism: Mus musculus
Source: Enrichr library TargetScan microRNA 2017
Set type: predicted targets of a microRNA
Resource: http://www.targetscan.org/

Genes (1883):
Themis, Pigz, Myo5b, Foxk1, Ppm1l, Adam11, Npc1, Ptchd4, Slc1a3, Mal2, Mapda, Nme9, Fam53b, C5ORF63, Ero1a, MFSD4B, Zfp704, Serinc5, Ttc28, Zfp652, Otulin, Adcy1, Gk5, Wnt11, C16ORF72,
Hspg2, Megf9, Ccdc120, Eea1, Aak1, Tmem242, F13a1, Dab2, Man1a, Fancd2os, Galnt13, P4hb, Fam161b, Tshz2, Tspan9, Gbp2b, Kpna4, Nckap5l, Polr3g, Rims4, St6gal2, Tbc1d1, Dpt, Erf, Jph3,
Trf, Pcdhgb5, Rbak, Bsn, Ankrd13a, Bcl2, Prph2, Cx3cl1, Desi1, Agbl1, Als2, Zfp326, Ube2e2, Slc36a1, Pml, Dhrs1, Chst2, Elfn2, Cobl, Ptbp3, C1ORF226, Osbp2, Itgb4, Top1, Foxp4,
Dchs1, Pcdh15, Pds5b, Zfp592, Moap1, Ado, Ptp4a2, Dcaf17, Ttbk2, Rufy2, Arl8b, Ypel1, Pacsin1, Gpr83, Ankrd33b, Frat1, Prepl, Ivl, ZNF192P1, Prtg, Loxl3, Fgf7, Rad51ap1, Slc1a2, Pnma8b,
Rft1, Acvr2b, C9ORF47, Cntrl, Vill, Slc39a12, Pcdhgb6, Cabs1, Zc2hc1c, Uap1, Sypl2, Drc4, Chst15, Col15a1, Rcbtb2, Gorasp2, Faxc, Smoc1, Nr1i2, Tmem184a, Zbtb42, Proser1, Syncrip, Raver2, Tns1,
Mknk2, Fgf12, Cdc42, Atrn, Spon1, Cers6, Tc2n, Zfand1, Erich3, Sp4, Katnbl1, Lpl, Poc1a, Kmt5b, Srgap3, Samd8, Iqsec3, Csf1, Chd7, Setbp1, Grem1, Mxd4, Slc24a2, Mob3b, Gna12,
Rbmxl1, Epm2aip1, Zfp654, BTN2A1, Srrm1, Fto, Tmem221, Cramp1, Tab3, Dnah5, Prcp, Adam22, Ube2l6, Slc22a3, Mlip, Npr3, Tnni1, Arel1, Csrnp2, Lrrc32, Mfap3l, Wscd2, Gmeb1, Ptpro, Rabl6,
Ascc1, Ubfd1, Flad1, Fbxl19, Tti2, Tmem47, Clcn4, Celsr3, Rnf182, Abat, Tbc1d8b, Mavs, Trim9, D130043K22Rik, Ucp2, Ipo5, Nucks1, Septin11, Optn, Tbl1x, Scara3, Dcun1d5, Tssk2, Aff4, Plekhg2,
Sema4g, Arl8a, Flt1, Arhgap26, Grin3a, Gpr107, Elmod3, Chl1, Slc5a3, Stn1, Rnf185, Cavin4, Fgd6, Map3k3, Cimap3, Apc, ZNF286A, Ino80d, Ubtf, Bbx, Hycc2, Hapln1, Gspt1, Phf13, Sfmbt2,
C8ORF34, Rab11fip3, Gtf2a1l, Pomt2, Afg2a, Zscan29, Tial1, Fibcd1, Slc17a6, Opn3, Fam78a, Spon2, Fam222b, Tmem132c, Jade2, Tmem63c, Mindy1, F5, Tuft1, KIAA0408, Scube2, Igf2, Aff3, Arfgef2, Dnajc5,
Mipol1, Meioc, Mllt6, Zeb2, Efnb3, Col4a6, Chrm1, Sbk1, Pja2, Zfp366, Anxa11, Txnl4a, Syt1, Drc3, Slc2a13, St6gal1, Chrnb2, LINC01465, SLCO1A2, Fam89b, C2cd2, Zwilch, Sarm1, Prdm15, Spred2,
Antxr1, Synj2bp, Cryzl1, Muc20, Shroom2, Gpr156, Hlf, Prss22, Sytl5, Camkk1, Nudt16, Opalin, Pmf1, Copz1, Adamts2, Mvb12b, C2cd2l, Tnfaip2, Arl14ep, Ccdc68, Adgrg2, Bcat1, Marchf7, Klhl24, Bcl11a,
Kcnq5, Pde3a, Stx12, Grik1, Kcnj12, Klhl18, Tulp3, Wasl, Gpcpd1, Mcur1, Col5a3, Gmnc, Cyb5rl, Cntln, Nr4a3, Srek1, Jmjd8, Cnih4, Ubxn2b, Selenof, Cmpk2, Ablim3, Ky, Hipk2, Eci1,
Cdc42se2, Unc5d, Hsf2, Rnf125, Ccser1, Pdpr, Atf7, ZNF398, Ptger3, Glt6d1, Unc45b, Dennd1b, Dynlt5, Trpc5, Pgm2l1, Taf4b, Plcxd2, Vat1l, Dlc1, Anxa6, Senp3, Slc38a12, Plekhh2, Fbxl16, Ppm1a,
Pag1, Pappa, Vgll2, Mdfic, Itgb3bp, Hpcal4, Rnf4, Gabrd, Tmem254, Urm1, Cblb, Stoml3, Cdc27, Stk35, Zscan12, Prl, Dgkg, Apba1, Rcn1, St8sia4, Cdadc1, Klf13, Rab11fip4, Bcl6, Chrna5, Tacc1,
Lzts1, Sar1b, Fam53c, Nrap, Dnmt3a, Kcnh8, Zdhhc22, Clec16a, Arhgef6, Rbsn, Acvr1b, Cyyr1, Cdk6, Ebf3, Mapre3, Cfap263, Tmem252, Itih5, Arhgap4, Camta2, Zfp536, Gpr137c, Cacnb2, Pcdhgb2, Reep1, Bpifa1,
Atp2b4, Elk4, Prxl2a, Eri2, Lclat1, Espn, Btbd10, Rptn, Lamtor3, Cask, Git1, Actl6b, Mras, Rab36, Tjp2, Heca, Cd244a, Fkrp, Rhobtb1, Oga, Bmp8b, Rhobtb3, Asah1, Gpat4, Fam241a,
Thra, Veph1, Pctp, Zfp661, Caln1, Ccdc110, Antxr2, Cntn2, Nudt19, Sp8, Scn9a, Pkp1, Pea15a, Tmem235, Ptpn5, Aoc3, Znfx1, Scai, Pip5k1c, Klf3, Sik1, Esam, Nek11, Bmp3, Htra3,
Rtp1, Begain, Pcdhga1, ZNF189, Slc30a7, Zfp24, Wnt7b, G2e3, Dusp3, Dnajc10, Crebrf, Elmo1, Amotl1, Rd3, Cbx7, Ypel2, Dkk3, Tab2, Pkhd1l1, Poldip2, Lman1, Strn, Pip4k2b, Lhx6, Rph3a,
Zfp609, Tent2, Nsd2, Sox6, Fcgrt, Phlpp2, Thoc3, Rhobtb2, Rab11a, Ap4e1, Pitrm1, Selenoi, Zfyve27, C10ORF55, C22ORF15, Fstl1, Grin2a, Arhgap1, Ikzf4, Pde12, Tpk1, Sestd1, Tmem64, Lhpp, Slc27a1,
Rxfp2, Nkain1, Taf9b, C5ORF22, Rab39b, Pi15, Kcnq3, Asb13, Rbm22, Hexim1, Cd47, Minar1, Cd59a, Tnfrsf21, Jarid2, Kpna6, Ncoa3, Kcnb1, Btf3l4, Tmod2, Slc9a9, Lgsn, Wdr6, Ntrk2, Tmem132b,
Cdc14b, Tmcc1, Or9q1, Agap1, Gnaz, Cldn11, Trappc3l, Gipc2, Pcmtd2, Csnk1g3, Gchfr, Ccdc85a, Usp48, Mrrf, Ets1, Fat4, Asb4, Ppp1r9a, Fam219a, Spry2, Ythdc1, Clxn, Snn, Luc7l3, Mims2,
Vps13c, Neo1, Dixdc1, Onecut2, Abcc10, Sim1, Fstl4, CXORF40A, Ndst3, Plekha3, Ywhaz, Macc1, Ciapin1, Irf6, Cdc42bpb, Rgma, Apobec4, Nod2, Gbp3, Abtb3, Unc5c, DGCR6L, Nufip2, Pik3r1, Kdm2a,
Ano5, Trim2, Nsd3, Snx30, Nr3c1, Prps2, Rxra, Nceh1, Pip4p1, Ftsj3, Bean1, Mef2d, Sftpa1, Cep44, Dcbld2, CXORF38, Srbd1, Slc13a4, Cd2bp2, Arhgef7, Bcl11b, Dcun1d1, Pkib, Plxna1, Pskh1,
Cped1, Krt33b, ZNF420, Arf1, Tbc1d30, Cbl, Kctd16, Mapk8ip3, Ndst1, Ankfy1, Igdcc4, Kansl1l, Adcy3, Pabpc1l2b, Unc80, Psca, Sowahd, Sh2d1b1, Mib1, Coro2b, Fgf2, Cd2ap, Galnt16, Gpm6a, Cdcp1,
Stxbp6, Srpk1, Stxbp5, Vtcn1, Clmn, Msi1, Arhgap6, Sptb, Pfkfb4, Eif4enif1, Gca, Plekhg1, Nrk, Gpr173, Abi1, Sema3g, Dagla, Slitrk4, Lrrtm2, Enkur, Marchf4, Prkab2, Rgs6, Zfand4, Nalcn,
Mapt, Myo3b, Dstyk, Epc2, Ccdc50, Cers2, Iqgap3, Skap1, Gpam, St3gal2, Ctdp1, Nudt16l1, Socs6, Dclre1c, Rrn3, Tfdp2, Ap3m2, Entpd7, Pou6f1, Cant1, Exoc8, Padi4, Pcdhgb4, Prkar1b, Chn1,
Dzip1, Cacnb1, Asph, Synj1, Ppil6, Tgfb3, Fhip1a, Sfrp4, C16ORF71, Tjap1, Syk, Mdm2, Spock1, Nanos1, Tmprss11f, Angptl2, Med12l, Cideb, Mxi1, Tet2, Wdr81, Gpd2, Mrap2, Tcf4, Cbll1,
Lrrc8a, Nfya, Atxn3, Mapk1, Pard6b, Runx3, Zbtb1, Ankrd52, C1ORF141, Map1lc3b, Pdlim2, Scml4, Thap12, Napb, GAGE1, Poldip3, C15ORF40, Sec14l1, Chrna3, Etv6, Mfap5, Tshr, C7ORF73, Fbxw11, Usp13,
Naa60, Ddit4l, Vamp3, Fbxo47, Map3k11, Wnt5a, Kcnk10, Pacsin2, Dock2, Gng2, Nploc4, Frmd4b, Spats2l, P2ry13, Eif2s1, Edn3, Cyth3, Ager, Reps2, Larp4, Canx, Rapgef1, Hdac7, Flywch1, Rab35,
Sntb2, Mre11a, Arrb1, Erbin, Ptchd1, Plcb4, Irx3, Sec14l5, Tmem127, Cpeb2, Cbx5, Pgap1, Nup35, Camk1g, Kif3b, Rnf112, Osbpl3, Hmgcs1, Gpr26, Chst3, Olfml3, Spata6, Pcdhgb7, Uhmk1, Klhl30,
Ciao1, Aldh7a1, Ablim2, Palld, Pgk1, Itpkb, Ift57, Shisal1, Efna1, Adh5, Vwa1, Tecpr2, Lnp1, Prdm10, Stx1b, Pcdhga5, Gys1, Sh3rf3, Dcx, LTO1, Adss1, Ocln, Gabrb3, Smad9, Plekhm3,
Cep63, Mylk4, Tns4, Ankrd6, Pabpc1l2a, Dph3, Pcdhga10, Cntd1, Tex2, Vopp1, Ptges2, Fam216b, Arhgap23, Kcnc3, Gse1, Cda, Chd3, C12ORF45, Ankrd11, Sepsecs, Cnih3, Sulf2, Sh3tc2, Sod2, Acad9,
Fam149a, Slc4a8, Zbtb6, Tpd52, Cox10, Maneal, Map6, Map3k12, Drg2, Stau2, Lrrc8e, Stx3, Phf24, Ppargc1b, HLA-DRB3, B4galnt1, Slc46a1, C20ORF203, Fbxl20, C22ORF46, Ece1, Got1, HLA-DRB1, Ark2c, Slamf7,
Dazap2, Dthd1, Ctc1, Tmem154, Tmem95, Mtfr1, Enam, Gas7, Nfatc1, Cntfr, Zkscan8, Ptprk, Ascl1, Olfm4, Mbnl1, Ccdc93, Dclk1, Bmpr2, Mgat1, Pitpnm3, Sfxn3, Hip1r, Ret, Dgcr6, Pcdhgc3,
Kmt2a, Mageb6-ps, Grin2b, Cog5, Cilk1, C7ORF65, Rims1, Kcns1, Scarb2, Mbtps2, Taf7l, Ctdspl2, Cpped1, Brip1, Paqr6, Myrf, Slc23a1, Zfp36l1, Pdlim3, Zfp697, Prrg1, Plxna4, Fyb1, Ptpn22, Angpt2,
Mcemp1, Tulp1, Gm39501, Asgr2, Slc37a1, CYP2B6, Syt15, Col10a1, Fank1, Phf20l1, Paxbp1, Rhoq, Pcmt1, Them5, Csmd3, Krabd3, Bend4, Hic2, Zbtb5, Igfbp5, Pcdh18, Mrtfa, Tmem158, Nsun4, Usp9x,
Fzd3, Nalf2, Samd12, Pdss1, Sec16a, Tanc2, Lsmem2, Gcm2, Nek9, Nudcd1, Clip3, Dnaja4, Luzp1, Farp1, Zswim4, Ptp4a1, Pcdhga6, Dnajc13, Mocs1, Ccdc170, Ppm1b, Wnt5b, Cd96, Cplx3, Map3k8,
Gja3, Rnf43, Slc67a2, Smo, Zmynd8, Gm2a, Pnma8a, C15ORF38-AP3S2, Negr1, Dgcr2, Cbln4, Ednra, Sema4c, Nt5e, Abca8b, Prdm11, Tusc2, C17ORF102, Arrdc3, C16ORF82, Dcakd, Gphn, Adarb2, Gpr88, Pi4kb,
Ifngr1, Ctsw, Avil, Map3k14, C11ORF87, Pax8, Shc3, Emc10, Kcnn3, Foxc1, Tusc1, Wipf1, Apba2, Sorbs2, Gosr2, Stat3, Insig2, Gpnmb, Zmiz1, Pabir3, Dnajc27, Eif4e3, Pdap1, Ptprs, Slc39a10,
Efna5, Appbp2, Prss33, Susd5, Sos1, Nab2, Lmo3, Dok3, Pgbd5, Xpnpep3, Usp28, Itm2b, Sec24c, Napepld, Csrnp3, Tbck, Tfec, Syt7, Phf21a, Pacs1, Kcna6, Alas1, Ank, Prkg1, Dcaf10,
NXF5, Plekha6, Prdm12, Prpsap2, Mars2, Trpa1, B3gat3, Paqr3, Scrn1, Synpo, Ermap, Akap13, Timp3, Ide, C16ORF52, Itgav, Ncald, Slc35b4, Vcpip1, Rtn4rl1, Chrna4, Tgfbr3, Rab8b, Kif5a, Cops8,
Rpusd1, Derl3, Phox2b, Rsad2, Foxe3, Vangl2, Golph3, Vamp1, Kif1c, Hdlbp, Noazfp, F2r, Mkx, Cacna1b, Mcu, Pgap3, Rapgef3, Zdhhc20, Zdhhc23, Ankrd10, Trpc3, Ube2h, Hdac4, Runx1t1, Btla,
STON1-GTF2A1L, Mpv17, Ppcdc, Opn5, Sema6a, Recql, Ddx20, Sh3glb1, Ccng2, Fanci, Fnip2, Cyb561a3, Ell2, Galnt2, Fut9, C5ORF15, Sufu, Ulk3, Mucl3, Nfkb2, Tcfl5, Creb3l2, Clock, Ikzf1, Aqp1,
Vcl, Parva, Cpne3, Smco3, Cacna1c, Pcdhga2, Sparc, Fam180a, Rnf169, Arpc5, Trmt11, Nrip3, Cd109, Rab9b, Timd4, Arap1, Usp46, Cx3cr1, Ubtd2, Cbx2, Gtf2a1, Apbb2, Phb1, Htt, Atn1,
Cnot1, CYHR1, Plag1, Tll2, Dnajc15, Nipa1, Rrad, Map2k4, Crtc1, Pde4d, Snd1, Zc3h4, Rrm2b, Spag8, Ano3, Ebf1, Trpv4, Sav1, Mycbp, Cldn1, CXORF36, Icosl, KIAA1522, Atrnl1, Zswim6,
C15ORF41, Slc7a14, Pla2g2f, Acan, C5ORF51, Msn, Sdc3, Rftn2, Add2, Usp53, Tbx10, Map1a, Sptssb, Tek, Kat7, Tax1bp3, Csmd1, Adgra1, Ehbp1l1, Clcn7, Col5a2, Acaca, Lman1l, Atg7, Fam163a,
Tomm70a, Diaph1, Rtl3, Slc7a1, Zfp710, Fam131b, Mxra7, Trmt9b, Nktr, Megf8, Hivep3, Tmem35a, Fam169a, Cab39l, Elavl1, KLLN, Bmp8a, Pgrmc1, Sanbr, Ubxn10, Ghsr, Ptgir, Mink1, Acvr1c, Rab6a,
Cytip, Cyth1, Lep, Emp1, Prkaa2, Abce1, Lats2, Plxnd1, Alkbh5, Sgpl1, Megf10, Slc24a4, Pcdhga12, Rasgrp3, Hltf, Stk32b, Marchf1, Tmem185b, Plekhs1, Glo1, Rasgrp4, Prc1, Kcnma1, Slc35c1, Pcdh11x, Plp2,
Drd2, Colgalt2, Gabra4, Asb7, PCDHGB3, Sdk1, Ube2g2, Uvrag, St8sia1, Bcl9l, Trim41, Mpdu1, Kidins220, Hbs1l, Xxylt1, Pear1, Mblac2, Cul4b, Tspyl1, Mgat4a, Drc2, C20ORF202, Pou2f3, Sec63, HLA-DRB4,
Abca2, Borcs5, Gtpbp1, Gpr35, Nexmif, Myo1b, Celf1, Osbpl9, Nmur1, Synpo2l, Dpysl5, Acbd5, Aadacl3, Ndrg4, Creb5, Ap1g1, Optc, BTN3A1, Nfib, Irgq, Rgs18, Rab11fip2, Dmtn, Nr2c2, C12ORF74,
Srcin1, Gpr161, Vstm4, Gpx5, Cnnm4, Casc3, Phf21b, Popdc1, Amot, Vsig10, Sema4f, Or10w1, C12ORF43, Rabgef1, Rps6ka2, Anapc7, Cd177, Adamts18, Hddc3, Pdk3, Rabepk, Ube2d4, Syngr1, Trpm3, Trim33,
Tnik, Pabir2, Mepce, Pstpip1, Satb2, Clybl, Lepr, Frmpd4, Col8a2, Pcdhga3, Mgp, Nav2, Ccdc40, Arhgap27, Trank1, Gnai1, Btaf1, Edar, Zfr, Zfp521, Cryba4, Pcdhga4, Qsox1, Cux1, Nfasc,
Lin52, Ccnjl, Adat2, Prlr, Ccdc141, Cygb, Zfp106, Slc16a6, Mrc1, Npdc1, C19ORF44, Arih1, Ngfr, Cd164, Manbal, Tril, Reep3, Syt17, Gabra6, Szt2, Them4, Pla2g4d, Qki, Wdr72, Cacna1e,
Timm8a1, Stimate, Mfap1a, Mrpl4, Ttc13, Masp1, Crtc3, Cacng2, Arhgef11, Tmem236, Dpp8, Angel1, Sucla2, Kdm7a, C12ORF75, Hs6st3, Kif24, Klf12, Cd99l2, Capn10, Agpat3, GABPAP, Usp6nl, Clint1, Myzap,
Mtcl3, Bcl2l1, Kcnab2, Vcf1, Strip2, Ssc4d, Dennd6a, Vkorc1, Wbp1l, Mki67, C1ORF116, Actbl2, Nsd1, ZNF585B, Abcc6, Ncaph2, Phc3, Pphln1, Pak2, Abl2, Padi3, Zfp207, Appl1, Ncaph, Slc31a1,
Bloc1s6, Fbxl18, Ppme1, Tspan2, Lamc1, Grhpr, Ankib1, Crls1, Vegfa, Homez, Mmp11, Spn, Yaf2, Kmt5c, Spag9, Specc1l, Glis3, Paxip1, Ski, Mdga1, Gid8, Prpf4b, Moxd1, Gpatch2, Zfp532,
Ttc39c, Spire1, Tmem167, Fstl3, Epha7, Olfm2, Hs2st1, Lrp4, Arb2a, Svep1, Igf1r, Adgrf5, Ccnt2, Hs1bp3, MT2A, Ppm1k, Il17rd, Myef2, Pcdhgc4, Zbtb47, Rarres1, Dip2c, Pitpnb, Prrt1, Spsb1,
Thumpd1, Zdhhc21, Hecw1, Myh9, Nfatc2ip, Snx22, Ccl22, Cd37, Atxn1l, Acbd3, Pak5, Lipa, Hdac9, Calml4, Gls, Wasf2, Tmem250, Agfg1, Ppp1r13b, Rbms3, Sdk2, Sh3bp4, Hexa, Syce2, Iglon5,
Fgd4, Gpx3, Fhl3, Atxn1, Dnajc11, Sap30bp, Lrrtm3, Tnfrsf19, Mphosph9, Ikzf2, Rusc1, Deup1, Sox1, Mrpl33, Sorcs2, Ferry3, Ksr1, Aig1, Calb1, Pax5, Hpgds, Uck1, Mme, Ptprg, Btbd2,
Tet3, Abcb8, Sgcd, Macrod1, Ovol1, Gabbr2, Cul3, Adgrg6, Cdk17, Smc1a, Pcdhgc5, Spryd7, Zmat3, Txlnb, Klf16, Slc25a34, Grhl2, Gfra1, Shisa6, C11ORF45, Ciao3, Dele1, Mip, Zfp512b, Khdrbs2,
Disc1, Cxcl13, Alg5, Add1, Etnk1, Efna3, Glyr1, Smurf1, Cdv3, Bbs7, Wdr33, Myo5c, Tspan14, Akap11, Ptpn14, Myo1d, Trp53inp1, Man1b1, Eps15, Lrrc15, Elovl2, Sox13, Mbd2, Eps8l3, Chtop,
Arid1b, Med4, Hmgn2-ps1, Xkr7, Tbc1d20, Kansl2, Pcdhgb1, Hspa12b, St8sia3, Arl13a, Rps6kb1, Ccp110, Sh2d4a, Samd9l, Pbx1, Urb1, Slc25a42, Dnaaf4, Cyb5r3, ZNF781, Mical3, Pde1c, Asb1, Shank3, St13,
Nherf2, Palm, Jade1, Natd1, B3galnt2, Dnaja2, Aqp11, Gjb4, Armcx3, Mbnl3, KIAA0040, Fam107b, Ube2j1, Abcf2, B3gnt7, Slc6a8, C2cd4c, Trim66, Epb41l4b, Irs2, Stam2, Prkca, Eln, Etv1, Psd3,
Cdkl2, Abhd15, Cd5, Kpnb1, Ttc8, Emc9, Kcnu1, Tmprss4, Kbtbd11, Fam8a1, Ttll6, Hes2, Klhl42, Dnali1, Lmx1a, Slc35a2, Atxn7l3, Atad1, Ccdc73, Mphosph6, Ddx17, Zfp202, Ap3s2, Ube2q1, Casp14,
Ubox5, Ptprt, Neurl4, Cdc42ep1, Ddr2, Ttyh3, Cadm2, Kremen1, Pax6, C3ORF70, Fbxo33, Itgb2, Brms1l, Lasp1, Scml2, Mfap4, Pcdhga11, Fras1, Myt1, Ppara, Clrn1, Pax9, Myocd, Pcsk6, Efr3b,
C16ORF45, Vps25, Glg1, Rag1, Morn3, Pcyt1b, Kat6a, Zhx3, CHST6, B3glct, Tmem129, Dnase2b, Agbl4, Ap3s1, Pcdhb4, Src, Slc4a1, Mark2, C9ORF57, Rbck1, Csrp1, Syt2, Ipcef1, Kat6b, Papss2,
Gga1, Arl5a, Grb2, Lrrk1, Erlec1, Aloxe3, Xbp1, Pmepa1, Kcnh1, Chic1, Csnk1d, Nde1, Mzt1, Gprin3, KRTAP4-5, Serpine2, Kcnmb4, Cd209a, Zcchc18, Prima1, Bag1, Dtx4, Scn2a, Ephb1, Yap1,
Stat5b, Pdk4, Alkbh4, Rims3, Rexo1, Tollip, Pip5k1a, Csnk1g1, Cers5, Ppp1r10, Fzd6, Slc5a12, Pcdhga9, Bdh1, Ptpre, Slc26a4, Sall3, Prom1, Pitpna, Zfp280c, Pkd1, Sfxn5, Dlx2, Sfrp1, Ganc,
Lmo4, Mnt, Zc4h2, Cyfip2, Lmln, Zcchc14, Rasa1, Cnot2, Plekhm2, B4galt6, Syt14, Notch2, Terf2, Fmo2, Kndc1, Il4ra, Taf5l, Atpsckmt, Cdh24, Pcdhga7, Slc25a15, Igfbp1, Alkbh7, Ears2, Spry3,
Ntn1, Rpa1, Igfbp3, Naa30, Tspan18, Pthlh, Mkrn1, Lamp2, Phc1, Dnm3, Dbh, RNASE7, Pcdhga8, Btbd3, Neto1, Foxo4, SPRR2A, Coro2a, Ptar1, Camsap1, Lyrm4, Dph6, Efna2, Kash5, Cerk,
Dlgap3, Adcy6, Abhd14b, Gabre, Ccnd1, Zbtb38, Enah, Pdgfrb, Ckap4, Limch1, HLA-DRB5, Wdtc1, Kcng4, Pelo, Gp1ba, Slc5a7, Atl3, Loxl4, ZNF286B, C3ORF22, Gucy1a1, Tll1, Sybu, Srd5a3, Scn4a,
Aagab, Lrrc55, Ppp1r3d, C1ORF21, Col4a3, Cxadr, Arhgap32, Klk4, Cenpo, Kdf1, Ankrd12, Sell, Retreg1, Pcmtd1, Abcf1, Klc4, Chd2, Mapkbp1, Rgs2, Clec7a, Sgms1, Tyro3, Chdh, ZNF80, Slc25a23,
Rab5c, Ca13, Noto, Baz2a, Perp, Hhla1, Slc35f1, Pabpc4l, Apbb1ip, Rtf1, Hdac2, Paqr7, Rab11fip5, Ntsr1, Foxa1, Arhgap40, Dync1li2, Zbtb40, Lpin1, C6ORF89, Hepacam, Npas2, Csf2rb, Clptm1l, Ibtk,
Il1rap, Faf2, Pnp, Cep85l, Tenm1, Phf8, Slc38a5, Syt13, Adamts15, Meltf, Zic2, Mllt3, Prkcb, Pou2af3, Ms4a1, Opa3, Ostm1, Ntf3, Zdhhc1, Cox15, Mkln1, Ankrd40, Hbp1, Pklr, Pla2g6,
Pde5a, Rara, Rab22a, Tlcd4, Fgf1

Set: mmu-miR-299
